# stem cell development

Organism: Homo sapiens
Source: Harmonizome dataset GO Biological Process Annotations 2023
Set type: biological process
Association: gene-biological process associations from curated gene annotations
Measurement: association by literature curation

The process whose specific outcome is the progression of the stem cell over time, from its formation to the mature structure. Cell development does not include the steps involved in committing a cell to its specific fate. (Gene Ontology, GO_0048864)

Genes (16):
- ARB2A (ARB2 cotranscriptional regulator A)
- CDH2 (cadherin 2)
- CYP26C1 (cytochrome P450 family 26 subfamily C member 1)
- KBTBD8 (kelch repeat and BTB domain containing 8)
- KLHL12 (kelch like family member 12)
- NOLC1 (nucleolar and coiled-body phosphoprotein 1)
- NRG1 (neuregulin 1)
- PDCD6 (programmed cell death 6)
- PEF1 (penta-EF-hand domain containing 1)
- PTPRC (protein tyrosine phosphatase receptor type C)
- SHH (sonic hedgehog signaling molecule)
- SNAI2 (snail family transcriptional repressor 2)
- SOX8 (SRY-box transcription factor 8)
- TAPT1 (transmembrane anterior posterior transformation 1)
- TCOF1 (treacle ribosome biogenesis factor 1)
- WNT7A (Wnt family member 7A)

Link: http://amigo.geneontology.org/amigo/term/GO_0048864
